# glycogen storage disease V

Organism: Rattus norvegicus
Source: Alliance of Genome Resources disease annotations
Evidence codes: IEA electronic annotation

A glycogen storage disease that is characterized by onset of exercise intolerance and muscle cramps in childhood or adolescence and that has material basis in homozygous or compound heterozygous mutation in the PYGM gene, which encodes muscle glycogen phosphorylase, on chromosome 11q13.

Associated genes (2):
- Hif1a (hypoxia inducible factor 1 subunit alpha): implicated via orthology, IEA based on Hif1a (Mmu)
- Pygm (glycogen phosphorylase, muscle associated): implicated via orthology, IEA based on PYGM (Hsa), Pygm (Mmu)

Identifier: DOID:2746
Synonyms: glycogenosis 5; glycogen storage disease 5; Glycogen Storage Disease Type 5; glycogen storage disease type V; GSD5; GSD V
Parent terms: is a autosomal recessive disease; is a glycogen storage disease
